SRF (part 3 of 3)
Homo sapiens, Harmonizome dataset ENCODE Transcription Factor Targets

serum response factor (c-fos serum response element-binding transcription factor). This gene encodes a ubiquitous nuclear protein that stimulates both cell proliferation and differentiation. It is a member of the MADS (MCM1, Agamous, Deficiens, and SRF) box superfamily of transcription factors. This protein binds to the serum response element (SRE) in the promoter region of target genes. This protein regulates the activity of many immediate-early genes, for example c-fos, and thereby participates in cell cycle regulation, apoptosis, cell growth, and cell differentiation. This gene is the downstream target of many pathways; for example, the mitogen-activated protein kinase pathway (MAPK) that acts through the ternary complex factors (TCFs). Two transcript variants encoding different isoforms have been found for this gene. [provided by RefSeq, May 2014] (NCBI Entrez Gene Database, 6722)

Link: http://www.ncbi.nlm.nih.gov/gene/6722
Set type: transcription factor
Association: target gene-transcription factor associations by binding of transcription factor near transcription start site of gene
Measurement: transcription factor DNA-binding by ChIP-seq

Genes, continued:
PSAP, CCNO, AGAP11, AMBRA1, SLC25A22, IFI27L2, GINS2, NANP, BCR, P2RX2, SCG3, CRADD, MIR99B, MIR3661, TRMU, RASAL2, TIGD7, MIR190B, HCLS1, FABP5P3, ACAA2, RGS10, PSMD7, YBEY, UBE3A,
HOOK2, RPP25L, DEPP1, KIAA1958, CARS2, CCDC82, ARHGAP1, ADPGK, KIF22, FAM8A1, TOMM5, ZEB2-AS1, SPSB3, PRSS27, GTSF1L, THAP8, CHMP1B, SYF2, NPHP1, ERCC2, RAPGEF3, COL8A1, SIVA1, GALNS, LOC100507373,
KHK, CCL20, TNNC1, TMCO6, CDK11B, DEPTOR, TIGAR, OSCAR, ZNF410, PDIA3, PICALM, VPS4A, ZNF624, MCAT, ENDOV, CDC42EP4, AKAP11, ORMDL3, SNORA16A, KLHDC7A, IPO4, KIFC1, SMG6, HMBOX1, NR2C2AP,
CARF, SELENOI, FAM151B, ASAH1, TCP11L2, SLX4IP, TRMT13, TDP1, SKIC8, MBD3, ZEB1, SHLD1, FOXA3, FAM167B, RAB11FIP2, DNAAF6, RHOT2, H2BC17, NOL11, EYA3, UBXN1, SLITRK4, SNORD114-26, EIF4G2, CEP95,
ZMYND8, ATRIP, DANCR, TMEM97, EXOC1, COPE, ERRFI1, TRAF3IP2, WDR37, CDKL3, SGO1, MLLT6, MYL11, PDHB, OSER1, SPCS3, CLASRP, DSC2, NUP155, NOCT, RB1, PPP2R5E, LOC642852, DVL3, SKP2,
CHCHD2, MAMSTR, UQCRC2, INO80B, LOC150776, CALHM5, ARL6IP1, PHF23, CUL7, MARS1, UBAC1, C19orf12, TMEM191A, CEP68, LIPG, KCNK5, MIR4801, ZCCHC4, SNORD76, SLC25A5-AS1, PSMA1, OSGIN2, ACTA2, AKAP12, AHI1-DT,
DNAAF19, EPM2A, PAWR, SNORA24, PIGT, ECSIT, CEBPA, ZNF22-AS1, TRERF1, NDUFAF8, SMPD2, PEG10, FASTKD1, TBCK, RSPH3, HAPLN1, ACTN4, STC2, MIR3610, DNAJC25-GNG10, TUBG1, LAT2, SSUH2, BPGM, SIRT6,
MIR191, MOB1B, TMED2, PHLDA2, MTF2, CEP97, ICAM2, NIT2, NKIRAS2, IARS1, RMP64, SNORD49A, HNRNPUL1, RAE1, AGFG1, TMEM68, NDUFA9, PCP4L1, MIR4707, TSLIG2, AGFG2, SLC25A3, JMJD1C, AKAP19, ESCO2,
LOC644961, TMEM94, ASB3, UQCRFS1, IRF2BPL, MANBAL, ZZEF1, TCL1B, FANCD2, NKG7, VIL1, GNGT2, COG4, HSP90B3P, NOL4, ZNF101, UBXN10, FCER2, CTNND1, DNPEP, PSMC6, ZNF791, SUSD1, ATG9A, ABHD14B,
HFM1, ATAD5, TYSND1, ZPBP, M6PR, TMX2-CTNND1, GON7, IFT20, ING5, SNHG7, HOXB4, MGC16275, TMEM69, VDR, DDX60, PLEKHA8, CCDC124, LARP1B, TXNDC9, HSP90AB1, PET100, KLF13, NDE1, SNORA64, TRIB1,
ZNF490, PTDSS1, CFAP221, OSBPL8, ZNF189, PDLIM4, NBR2, NR3C1, PWWP2A, DAB1, TUBB2A, PRAMEF8, COMMD4, EIF2B2, ARPC5, RPS8, HAPLN2, WTAP, SPHK2, RARA, UBE2R2, HIBADH, SYNCRIP, TMEM43, CLDN12,
MSN, CEP85L, MIR4258, MRPS22, MTR, HSPA9, ZNF280B, LOC100287944, CDK11A, TNNT3, NEMF, RBBP6, GDF11, RIBC1, RABGGTA, FOSL1, ADORA2A-AS1, TAF6L, SRR, MKRN3, MVD, C2CD5, ZNF227, FBXW2, C11orf65,
RBM34, ZNF225, ATAD2B, PPIL2, SLC30A9, CAPN13, TCAF2, UBALD2, PHF1, NDUFA5, TMCC2, SMARCC2, CACUL1, GNA11, SORT1, ABCA17P, TACO1, MAN1C1, CYP20A1, KLHL23, NFKBIA, TTC31, ROCK1P1, SCAF8, ADPRS,
FADS1, MAU2, KIF2C, TEDC2, MTIF3, SHLD2, FAM177A1, NUDT5, P4HB, PPP1R12C, CALM3, ACTR3, PSME2, TMEM59, LOC100507501, SIRT3, SLTM, CLCN5, PROX2, L3MBTL2, RPL4, PCIF1, TBC1D12, C5orf15, WBP2NL,
LSM14B, MED16, RBM6, LRRC8C-DT, MARK3, TNNT2, POLR1H, GBE1, MED17, CBR4, ATRN, VPS26B, DNAJA1, DRC3, PIGF, MARCHF8, SECISBP2, FUNDC2, OPN3, NSUN2, CNNM2, RCN2, HIKESHI, NPLOC4, ABCB4,
COX16, SLC9A8, FIS1, SERPINA5, GATB, BANF1, TNFRSF12A, TOM1L2, H4C4, INTS10, ZNF133, WSB1, AP4M1, TARS1, NFKBID, RNF38, G3BP1, NHLH1, DDX28, ERCC5, SEC61A1, ALDH18A1, UMPS, MAX, PTPN6,
MTMR2, RFTN1, LRRC61, ACTN3, MAPKAPK5, SLC71A1, ARF4, CHKB-CPT1B, ABCD4, N4BP2L2, PIM3, LOXL1, ANKRD50, MAML2, DDX18, P2RX6P, MIR4777, POLR2B, COX18, KIF11, POLR1D, ENTPD7, IRAK2, LOC728024, APIP,
KLHL24, UGCG, RPS20, NR2F1, ERC2, CAPZA1, RHOC, FGD4, SLC35D1, NOAZFP, SLC17A9, TECPR1, SMARCD1, ZNF256, ABL1, FAM216A, ZNF213, BANK1, HNRNPAB, PRPF6, MCMBP, SYNGR2, MIR548W, VPS13D, LINC00200,
ZNF668, XRN2, MIGA1, PLK3, DDI2, RBM39, CCT3, F2RL3, CCDC24, DNAAF8, RBCK1, PWP1, TEP1, KMT2D, ANKRD22, TOP2A, PPM1D, ZNF684, CAPS, LOC148413, TMEM39B, PRDM7, ING3, ANKHD1, NR2F2,
TRIM44, UBAC2-AS1, ATG10, SMIM7, SNAP25, WNK1, PJA2, CIB1, ARL6, FUT8, AMOTL2, FKBP2, POU3F2, WDHD1, SUCO, MMAA, ERV3-1, CREM, HAT1, LOC100129917, PGBD4, ZC3H10, EEIG1, RNASEH2A, URM1,
PNPLA8, SEPTIN9, CTSZ, RBM12, ZBTB17, AP1M1, SNORA71D, FLJ44511, GSE1, TWNK, FAM114A1, GAS1, FIG4, RECQL5, UTP11, ZMAT3, C12orf75, GNAZ, WDR31, LCN8, ABHD14A, APOM, BNC2, KPNA6, H3C3,
CDKN2D, POLE3, VPS37A, SP140L, COMMD10, SLC4A3, CHTF8, PTEN, UBAP1, HMGN4, TNFAIP3, SPIN4, ITPKC, TRIM6, ZNF337, HMX3, SNORD15A, ZNF324, SLIRP-OT1, ULBP1, PDCD6, C15orf61, HOXC13, HNRNPA0, COMMD3,
GLOD4, CHD8, CNOT11, S100A1, SLC25A5, CEP57, WWOX, MPHOSPH10, LGR5, MBTD1, ELP2, TMEM79, COX19, RDH10, LOC440600, DARS2, CTSA, APP, RASD1, CHRNA5, PTPRE, PHF14, NELFA, MRPL55, ZNF772,
WDSUB1, RPF2, PDSS1, POLI, RPAP3, ARF5, CCAR2, WRN, NDOR1, LRRC49, CUTC, LOC339807, RRAS, HAAO, PUM1, FIBP, HPD, TBC1D23, MAP2K7, MCM3AP, WNK4, VRK1, C1orf35, ETV4, HSPE1-MOB4,
TPBG, EPHA7, NELFE, SIPA1L3, MOAP1, FAM220A, PLEKHO2, NOXA1, MRPS7, LINC01465, RIOK1, TNRC6B, PTGES3, RSU1, SPRED2, MAGEA12, FAM20B, RCE1, ZNF417, GSPT1, IRF2, DEDD, ELOC, ARMCX4, UEVLD,
ZBTB35, CENPF, AGPS, LINC00240, LSP1, BOD1, MAPKBP1, C11orf71, SF3B6, CENPH, PIGB, ZNF263, TTC32, LOC100133091, CCDC85C, CBX8, VMAC, VCF2, ZNF252P-AS1, HPCAL1, M1AP, APBB3, TM9SF1, LZTR1, ZBP1,
RSAD1, UBAC2, SNORA52, SUGCT, CIRBP-AS1, MIR760, MRPS27, ARL13B, CMPK1, GBF1, CIC, TTLL4, RIC8A, SH3GLB1, AFG1L, LENG1, PIP4P1, FBXO7, MBTPS1, GGNBP2, ZFYVE28, NBN, SNX19, EIF2S2, LMBR1,
MTNAP1, EIF5, LONP1, CFAP299, RND2, TOR1AIP2, PIK3R2, HCG18, RBM18, ZNF594, SPACA5, GNG4, IER3, UTP23, TXLNG, HNF1A, SGF29, NRP2, GABPB2, WDFY2, MIR3945, GAN, WDR26, KIAA0586, KAT8,
CCDC137, CDC40, LOC100129361, GADD45G, ZNF778, NUDCD1, MIR615, MIEF2, GPAM, UBXN4, ZBTB25, EHD4, TRAF5, CPNE9, BRD8, PA2G4P4, IL17RC, RAB24, PHF8, NRF1, ODF2, TOMM70, RPS26, RNF207, CDCA3,
GRK6, MAP3K10, IQCH, PTGS2, ZNF627, CLSTN1, SDK1, TNIK, LNX2, DNAJC9-AS1, TRADD, FAU, B3GNT2, ALS2, AKIRIN2, NPHP3-AS1, NR3C2, CDS2, ACTR3C, ITPR1, GCNT2, NSUN6, TREML2, BCL2L2-PABPN1, DNAJC30,
TCEA3, FUOM, LTN1, MBD1, MEX3C, SNORD35A, CTDP1, FAM3A, MIMS1, PRAME, KATNB1, PFKFB4, PSMD14, SAP30L, ZNF554, SIAH2, PRELID3A, ECD, CSRNP2, SLC25A53, TMED1, RNASEH2B, ABCB10, GLRX5, P3H2,
GMPR2, TRAF4, XAB2, POMT1, LOC100131655, AHDC1, PDCD1LG2, IFT38, UTP3, C2orf42, RAD23B, SHF, EPC1, DGCR8, SLC6A14, CDC42SE1, LRRC43, THSD7A, ZFYVE16, DTL, PYROXD1, UACA, ZNF764, SMIM20, PLAAT4,
C1QL3, ZNF426, ATG101, MCM2, CHMP2A, CLEC16A, UTP4, NDUFA2, AP4S1, KLHL2, C3, NAXD, ZNF629, FUT2BP, ARC, RNF113A, TUBA1C, SPATA2, CERT1, PTPRF, MYO1G, SF3B3, ATAD3B, MIR4757, TBL3,
NEDD9, H2AC25, AFF1, SNRPD2, ZNF276, LTO1, SARAF, UBE2F, UBQLN4, SNAI3, TIMM22, PER1, IDH2, ABHD12, EIF1AY, NARS1, NF2, HPS4, STARD4, ANAPC5, CYCS, MAP3K11, GUSBP1, ADPRM, ZNF773,
BCKDHA, NUFIP1, OSBP, AMACR, PKP4, MOSPD2, AHI1, RAMAC, FBXO28, MED22, PANX1, EFCAB11, PRR29, NPC1, NEAT1, TMEM101, MAP1LC3A, PRODH2, TTC13, GNPNAT1, RMDN3, PARP16, SEPTIN7, DCUN1D4, GDF15,
PLGRKT, DIPK2A, LOC729506, DHX38, MMUT, HYKK, CFLAR, ILRUN, ST7-AS1, MUC1, SNORD114-28, RNF126, SLC37A4, C1orf74, COX4I1, EIF6, SEC31A, DNAJB4, RPS13, CNBD2, SYAP1, HDLBP, PCK2, RAB10, NAP1L4,
NUCB2, ASPHD1, ACSL1, ZFP36, ZNF211, CDCA7, BACE1, ZSCAN22, GAA, C11ORF48, IRX2, ARSB, SMARCC1, DUSP19, LOC100379224, ATPAF2, IL17B, ETV5, TAF1C, MIR3121, HRCT1, RNF115, RNF43, DMBX1, EDEM2,
ZNF443, HAUS2, PLN, KLHL28, ZNF384, CDKN2B, STK16, TTLL12, LINC00324, RPL35, RABEP1, H4C9, PHKB, IDH3G, TKFC, STRADB, COPS9, PHTF1, PEX12, ZNF251, RNF44, CDC23, FAM174C, DNAJC1, LOC100507250,
RITA1, ETFRF1, SETD1A, MCOLN2, ACBD5, COQ7, LRRC3C, REV3L, EME2, PHB2, SHISA4, ORM1, CAPS2, RTF2, CHERP, IQGAP1, NAGPA, TRAPPC2, FARP2, UPF3A, NEU1, KBTBD7, H2BC3, NEK1, ABCA8,
ARHGAP19-SLIT1, PC, C8orf76, LENG8, GCC2, PRR14, DNAJC14, MINDY2, KLHDC4, FAF2, DDX41, ATR, BLOC1S5-TXNDC5, PPP1CB, FSIP1, GOLGA1, SPATA2L, LRRN4, MICU2, STMP1, MARCHF3, PGAP2, FBXL12, EXD3, TRPV3,
ACP6, ABCG8, HNRNPA1L2, PIP4P2, GFM2, ANAPC11, ZNF596, MRPL9, STIM1, MEX3B, ARK2N, AKT1S1, RPL10A, SPC24, CEP350, ZNF580, RO60, PNO1, ZFPM1, S1PR1, SNHG6, PODNL1, ZNF787, CTSV, DUSP10,
KDM4A, ANKMY2, TANGO2, EIF4E2, VMA12, ANKRD24, MAML3, NME6, KCTD9, LOC730101, SMUG1, NT5C3B, SMURF1, PRECSIT, MARCKS, ACSS1, KMT2C, ZBTB41, PCNT, EIF3H, CD70, TMEM132A, ATG7, SLC25A36, RNU6ATAC,
ZNF598, HELB, LOC148709, SPTBN5, RIDA, YTHDC2, HIRA, ZNF408, CSTF2T, RAB11B, C17orf75, POLR2H, ZNF295-AS1, YWHAG, HOXC10, RPS12, SRSF6, APEH, DNPH1, RPL21P28, SMAD5, BLOC1S1-RDH5, MED6, HK2, ZNHIT3,
SGPL1, H4C1, SEC22B, TYW1, BIRC5, ZBTB4, AIMP1, COX17, SERPINF2, ADAMTSL3, NES, USP32, WDR54, CEP15, ZNF582, NCOA3, PRAM1, ZNF521, TRMT44, TBL1X, LAG3, CHCHD10, MAF1, TRIT1, SARM1,
C16orf86, PRELID2, YWHAE, IPO11, PCDHGB1, COPZ1, KAT6A, DVL2, LETMD1, ZNF724, MED26, EPG5, ZBTB40, BCS1L, NEK2, ST3GAL2, NNT, ZNF2, NOC4L, PHF7, VCPKMT, STXBP3, ZNF837, ZNF614, ARRDC1-AS1,
PARVA, EXO1, ANKLE2, OAZ1, SLC25A17, SLC31A2, TSEN34, E4F1, CHKB, DCAF7, MST1P2, TMX3, SCFD2, MIR663B, LHFPL6, PURB, RLIG1, SNORA21, TNFSF9, PLPP3, GEMIN4, PPP1R15A, ESR2, SERTAD4, SCPEP1,
PSMC3IP, PTOV1, SERBP1, ERMP1, PPME1, SLF1, RRP1, ATP5MJ, RNU4ATAC, ARMH3, AP5Z1, PPID, POLR2I, PEX14, LAMP1, SLEAR, PRMT3, MGC12916, STRIP1, KNTC1, MRPL24, CDH3, INTS14, CREBZF, SGPP2,
ABCF2, SASH1, TGFB3, DRG1, WDR70, TNS4, UROD, CEP120, CDC123, COL12A1, GCAT, RFC2, CCDC25, UTP15, TAF5, BRMS1L, COX6A1, TIMM10B, GOLGA7, PLEKHJ1, BRAF, SRP9, RNF181, PNRC2, NUP50,
PLS3, CPAP, MIR17HG, DDX24, LHPP, ARPC3, LOC642236, ANKRD13C-DT, LRRC41, CACYBP, UBA52, MMACHC, MIR4521, PCSK7, UQCC6, CBLL1, CIB4, MYO9B, CIP2A, UBL4A, ZNF740, AIRIM, MICOS10-NBL1, TMEM87B, PNRC1,
TFEB, ZSCAN31, DESI2, C9orf72, GNAI2, POM121C, CIDECP1, MRPS18C, RPTOR, LOXL3, CLIP4, TJP2, NANS, HNMT, PLEKHF2, PRPF19, TIGD2, MTRES1, ZNF333, RABEPK, CCR6, TRAF3IP2-AS1, TOM1L1, CRLF3, EZH2,
SCNM1, KHSRP, GNA13, GDI2, SPMIP8, EXOSC9, C12orf60, RANBP3, SRP68, FRMD6, SPCS2, TMEM144, HLF, MRPS11, VPS50, MRPL58, EVI5L, TRMT10C, SLC30A7, ATPSCKMT, PIP5K1B, DCDC1, MTMR10, NDUFAF3, RAB43,
MIR2277, MYD88, SHFL, MTMR14, BORCS8-MEF2B, RAD21, CFL2, SNX5, ZNF284, C9orf163, VASP, CKAP2L, OGT, EIF1, SPATA7, CCR10, WDR81, TTLL1, RFX3, EML3, ZNF283, ZNF518A, AFF3, FBXO46, TRIP13,
ALDOA, LYL1, RAB5IF, MIR4665, PUSL1, SLC25A4, MND1, CRIP2, RAD51AP2, KLHDC10, NBEAL2, LUC7L, EHMT1, KAT5, ARID4B, GAREM1, METTL14, RANBP2, BLCAP, ZNF37A, PAAF1, RAB2B, DCAF10, DRC4, PCLO,
ASB2, SEC24B, SNORD49B, NSUN5P1, CCSER1, S100A13, RPL32P3, RPS2, ARID1A, DNM1P41, ZNF10, CFAP57, GPRASP1, PARN, UBR7, SMG8, SNORD114-12, UBA2, APBB1IP, SNAPC4, ZNF341, NEMP1, TIMM21, INO80E, CCDC6,
PFN1, IPO13, METTL17, CTDSPL2, DGCR2, FMC1, ROM1, GLIPR1L1, ZNF438, COMMD9, TRIM13, CDK16, ASPHD2, PGAM1, EXOSC5, ALG5, SNORD110, MIR10A, GSK3A, RUFY1, DUSP7, FBXO30, BZW2, NALF1, OXNAD1,
CUEDC2, KDM3B, IL18RAP, OVCA2, MIR3150B, ITGB6, MGST2, TANGO6, SEC24B-AS1, NMRAL1, HIPK1, KMT2A, DNAJB1, ELOA, ZSCAN20, H2BC11, RCCD1, ARF1, PRKCI, ZNF321P, POLR1B, ARPC2, P2RX6, SMCR8, ATP23,
SNRNP40, CELF1, SNORA41, SURF6, RMI1, UTP6, KRTAP9-1, SSPN, PEX1, SEMA3C, ZNF669, PPRC1, GHRL, CENPN, PAK1IP1, TGIF2, ARHGAP12, MAPKAPK5-AS1, MAP4K2, BBS10, ZKSCAN1, RFX5, FHIP1B, H3P6, PRMT7,
ACD, MIEN1, HERC1, MUC6, MIR3656, PCOLCE2, CAGE1, CWF19L1, FDXACB1, SYNGAP1, SLC41A1, ODAD1, CIRBP, RAD51C, RPAP1, MSX2, C1orf159, CCDC18, USP11, IFTAP, H2AC2P, CLSPN, SYNJ2BP-COX16, CDK4, PSME3,
PLPP6, MSX1, EDF1, CARHSP1, MBNL2, ZNF846, SIRT7, SPRYD4, MSH5, LOC652276, PPP2R3A, SNORD74, ZNF670, MGME1, LMO2, RNF168, RNF144B, CLPP, HYCC2, ADCY4, C6orf52, MAP2K5, RBL1, APRT, SNX29P2,
PFDN4, CIAO2A, CES2, PQBP1, TMEM41A, WDR91, CDCA2, ST7-OT4, CIMIP5, VPS51, TSPAN14, MYNN, UBP1, SPOPL, IRX5, TTI1, MX2, TRIM46, PBXIP1, TTF2, SLC39A13, ZNF277, COMTD1, PUM3, ZNF425,
EEFSEC, CCP110, SNHG10, MRPL41, TMPO, ASXL1, ZNF827, NCOA6, CRMA, GPR148, KDF1, CTDSP2, MRPS31, CENPS, PRMT5, NIPBL, TMEM102, TBP, SPG21, RHOF, FNIP1, MIR4505, IDH3B, SOX18, GOLGA5,
C9orf40, DNAH7, NDST2, TAF8, CNOT4, H2AC4, H3-3A, AIM2, INO80, CASC2, LARGE1, RPS15A, RPL41, BRD3, STAT5B, TTC4, RPL11, SLC25A33, PPIL6, DEF8, SCAF1, CLDND1, HECW1, IER5, WDR43,
MAD2L1BP, VWA8, URI1, SCRIB, FAM133B, SFPQ, FBXO45, THOP1, GALNT10, PPHLN1, MOSMO, RAC3, KPNA2, DYNLT4, DZIP3, NAE1, DDX10, SHC1, WDPCP, TAF11, LCA5, CENPS-CORT, ATP6V1A, TRMT10A, SLC71A3P,
RPS29, NDUFS3, MIR3913-2, LDLRAD1, PCNA-AS1, ENOSF1, SLC39A10, UCKL1, NTMT1, ATP2A3, THEMIS2, SNORA70, CCDC117, NT5DC2, CENPQ, UBN1, CAPZA2, CIART, ZFPL1, ZNF143, ARB2A, RFC1, MLF2, TGIF2-RAB5IF, CNN2,
EML4, NUDT19, UBAP2L, MIR1908, COA6, URGCP-MRPS24, TEFM, ZBTB45, PTPN11, HSBP1, SUPV3L1, TACSTD2, ADAMTS12, NUP153, C6orf120, ADCY3, WDR18, TRIM47, ADAMTSL4, RRS1, CYBRD1, H3C1, MIF4GD, ZNF79, ZNF572,
ISG20L2, TSSK6, VPS28, FLJ30679, RAB40C, BRF1, DICER1-AS1, LPGAT1, YY1, H2BC26, ACAA1, LEMD3, TRIM41, CCT6A3P, STK11IP, ARID4A, YKT6, LYRM1, MIR3655, CBX4, OFD1, CCNL2, TMEM237, C6orf62, RBM14,
GNPTG, GLRX3, WDR93, TAS1R1, RTN4, HIVEP2, UBL3, PTCH2, RPS26P11, ZSWIM4, ROCK2, LOC100499194, ZBED6, SLIRP, IFI27L1, PRC1, SH3GL1, MED23, ICE2, DEGS1, USP5, SNORA78, TOMM22, MIR766, DPH1,
ECHS1, TGFB1, EPCIP-AS1, HNRNPF, MRPL10, LRRC27, MCAM, CNOT8, FBXO10, SLC4A2, UBE2M, HM13, RBM3, ASB13, MORF4L2, NDUFB2, TF, FAM156A, CASKIN2, MRPL51, KLF6, ATMIN, POLDIP2, MBTPS2, SLC7A5P1,
MIR3648-1, ACSL5, LOC100131564, MTG2, HEXIM1, TERF2IP, HSD11B1L, PRDM15, SPDYE8, PHPT1, PPP6R3, KLHDC8A, SGMS2, CRIPT, SNX18, CHCHD4, TENT5B, FLYWCH1, SPATA24, GOSR1, DUSP23, EOLA2, IQCC, DNAJC27-AS1, DHRS12,
SLC60A2, SUPT3H, ATP5MG, PAQR3, TIAL1, NUP214, TUBGCP6, IL17F, PCM1, KIF21B, ITIH3, SERINC3, EEF1E1, ERBB2, ELL2, CCN1, EEF1G, MIR3190, TWSG1, CTDNEP1, VPS72, SHOC2, ZC3H12A, LOC441242, CDC26,
MEA1, SDCCAG8, WIZ, EMC3, FAM184A, IRAK1BP1, KDM7A, POLR3D, ZNF513, COG8, ABHD5, MARVELD2, CLDN1, SRBD1, ORAI3, ZNF473, SNAI2, CDKN1A, AURKAIP1, MIR4754, ANG, CHD2, GUSBP2, ISG15, TLNRD1,
USP24, ANGPTL3, KCTD18, H2AC21, NME1-NME2, MRPL36, RAB8B, TAF12, RAB28, KDM4C, CKS1B, CYTH2, ABRAXAS2, ECH1, ORMDL1, HMOX2, TIGD1, DHFR2, TIPARP, BLOC1S1, NGRN, HEMK1, PLEKHA4, MRPL20, WAC,
LIMS1, LYST, XTBD1, TAGLN, LOC730668, RPS6, C11orf91, HIPK2, UBE2O, ZNF250, ZCCHC3, NUP62CL, ZBED4, GALNT4, LOC100507600, HIRIP3, SEMA4G, TMEM147, AP5S1, TSPOAP1, PPFIBP2, ADAT2, PHLDA1, PRUNE2, SLC25A45,
TOP6BL, ZHX1-C8orf76, TMEM91, NVL, C15orf40, KRTAP5-4, COMMD8, SNX17, ISCA2, COPA, GAPVD1, ZBTB10, BARD1, APOB, WDR89, PEAK1, EIF1AD, POLE2, ZNF708, TRMT1L, SP3, HNRNPA3, GADD45B, DDX43, PLEKHA1,
MRPL54, TM9SF3, CARMN, ZNF575, GSTO1, CARMIL1, RBBP8NL, ITGA5, POLR1F, WASHC3, DCTN5, NEK4, MPZL3, CAB39L, MED10, COQ5, BRIX1, PTPN2, TMBIM4, CHST7, NUDT14, MRPL50, SYCE3, DGKG, PIGY,
TDP2, LIN37, PRMT9, ELOA3BP, ZNF107, PIWIL1, KIF15, TMPPE, PSMD4, MED24, MMADHC, FASTKD4, CKAP2, CHD1L, ABTB1, ASTL, PRR11, PPP1R3D, MCM7, ST7L, ZFYVE19, SLC25A1, GRPEL2, CCT6A, TMEM9B,
KIAA1191, RPL5, CCDC163, NPHS1, DHX37, UBE2Q1, DICER1, TULP3, GLB1L, LZIC, ASNS, STK11, PSMG3, ARL6IP4, IST1, C19orf44, ARID5A, TMEM191B, ASB17, SNORD83A, TRAM1L1, PDE7A, FBXW8, MIGA2, SNAPC5,
R3HDM1, WDR59, LTBR, NFKB2, SIN3B, MYOM1, RFWD3, NKTR, NKAPP1, LIG1, MAFG-AS1, ITFG2, TCTA, MIR9-1, DUT, PRMT6, SLC2A1, RELL1, MTRFR, HPCA, MIRLET7I, SNHG29, CAVIN1, MDC1, P3H1,
ZC3HAV1, MIER1, ACAD9, MORC3, SHKBP1, ADGRF3, PGGT1B, GLB1, SPATA4, AHCTF1, DGAT1, POC1B, LARP4, CD320, PCNX3, FAM204A, RPS23, NDUFB6, NUBPL, AP3D1, HADHA, OAZ3, SNF8, WWP1, OLFM1,
TMED7-TICAM2, CSRP2, VPS9D1, DENND6B, GPR135, FOXK1, EFNA1, SLC35E2A, LIPT1, SNORD26, ANTKMT, FBL, MAZ, SMAD6, IDE, GRN, MRPL46, PCOTH, PRKAB2, PRND, TNPO1, PPARD, BCL2L2, COL1A1, WASHC5,
IL2RA, MIR320A, CD164, PLEKHO1, ZRANB3, KRI1, MIR586, PHOSPHO2-KLHL23, TRIM14, IFT27, DYNLRB2, ANKRD11, VAMP4, RHOJ, ZNF767P, UBE2Z, CPEB2, MAPK8IP3, AXDND1, CUL2, LSR, SLC25A16, TFIP11, RAC2, SIRT2,
RSRC1, NUP133, TBC1D14, TIMM44, HSF2, TIPIN, TCF3, ASF1B, FBXL8, PRICKLE3, NAA40, KLHL27, NFKBIB, TPI1P2, ADRA1A, IPO9, NUDT22, DNAJB9, ASPA, MINK1, LIN54, SORBS1, MIR1260B, STXBP5L, USP36,
MIR4638, RHPN1-AS1, C8G, PTGES2, THOC1, ACO2, RASSF2, RER1, LOC100288846, CGRRF1, ATRX, TIMM13, AS3MT, ZNF160, ARPC1A, TJAP1, SKIC2, TICAM2, CMTR1, CDCA7L, SNORA44, DCAKD, VAMP3, LOC100131691, TBCCD1,
EID1, C16orf46, OXR1, LNPEP, SLC25A32, RYR3, RAB12, LINC03033, DCAF12, LOC283299, GGPS1, EXOSC7, TXNIP, RPS6KB2, PPP2CA, LSM5, PARP4, DNTTIP2, RASSF10, VPS33A, BIK, METTL6, SERPINI1, TAOK2, FKBP8,
ZFAND3, DNAJC7, MTCP1, RWDD3, MAP3K12, CALM2, ABCA15P, ID3, TTPAL, SMIM26, FOXD2, TIMM17B, CYP1B1, NKIRAS1, AANAT, SART3, STARD10, PDF, DHRS4, BRD10, IER2, SNRNP70, MTCH2, IL21R, ZNF304,
ORM2, TESK1, CD200R1, C19orf25, TTC41P, BKGD, BOK-AS1, NFE2L2, ARL2BP, RAB4B, IRAG1-AS1, GOLPH3L, NDC80, LRRC8C, MIR629, PLPBP, NIBAN1, DPH7, GAS5, TMUB2, ZCCHC24, SLC35A1, KLHL22, PRPF4, MRPL28,
MAGED1, COL19A1, RNASE4, PRDX1, NME3, PMM1, CEP104, MPLKIP, MORN1, RASSF4, ZSWIM7, ARHGEF2, SNORD1C, SNIP1, POLR3F, LMNTD1, PI4K2B, RCL1, ECE1, PPP2R3C, MAFA, HMGA1, RPS11, ZNF267, BROX,
DDX54, ARIH1, ACTR10, GRB14, TEX261, HTATSF1, PARP2, POLD4, ABHD13, RPL38, TBC1D15, SDHAP3, KIF21A, ID1, MFN2, MARCHF6, DNAJB5, MTMR3, ZNF593, GIMAP5, PLCB4, CALCOCO1, ADHFE1, GDAP1, NPC2,
ILF3, ERMARD, HSPD1, WDR24, ZNF639, ZNHIT6, ZFP91-CNTF, AATF, TNPO3, TIMM8B, HDGFL2, MCCC2, PPP1R13L, AZIN1, HEBP2, CDC73, SENP3-EIF4A1, FAM222A, KCTD7, NDUFS7, NUMA1, MIR611, LURAP1L, RNF213, ASB6,
TRMT61B, ARHGAP9, SYT5, RBIS, VPS36, PRR13, PPIL3, ECE2, MIR658, TFPT, ACAD8, RANBP10, INPP5D, SAE1, COL18A1-AS1, RHOA, EPHX2, FBXL6, TAF4, MAPK9, KRT75, RNF187, CATSPERD, PLPP5, FER,
DENND1A, MRPL17, NBPF11, ZNF770, SNORD36B, UCHL1, LGALS8, RAB18, EPB41L4A-AS1, TMEM161B, ABHD18, ITSN1, DDX23, HMGXB3, PUF60, ZFY, POMZP3, EIF3L, LYRM7, ESS2, TUT7, PIGZ, ZNF7, NCKAP5L, NDUFA1,
ZNF502, LTA4H, CENPP, CAPN8, C5orf34, NOL6, CRELD1, SNRPB2, AGBL5, THRAP3, DCP2, SLC10A7, ARHGAP5-AS1, RC3H2, MIR4657, MYCBP2, NOP14-AS1, DDX19B, MRTO4, MRPL23-AS1, ARHGAP21, C1orf52, CD248, LINC00242, HGSNAT,
AAMP, DIP2A, GRAP2, PCDH1, LOC100270746, LRRC59, POP7, SYNJ2BP, TFF1, SLC33A1, CD82, CEP128, LSM2, ARL5B, CC2D2A, H2AC11, CAMTA2, DHRS2, MVB12A, HES1, MIR148A, H2BC4, PDLIM5, NAP1L1, NUCLEOLIN,
RAD23A, C1orf50, CSRNP1, EXOSC3, MIR933, TACC3, SSBP1, SRF, SKAP2, FLJ13224, LMBRD2, RNF41, MRPS23, PHTF2, ERLEC1, GABRB2, PLCD1, ZNF581, SLC35A3, HELZ, ERBIN, PPP4C, TBC1D2, AFG2B, FANCM,
TSC22D2, COX7A2L, ELK4, ALYREF, GPR15LG, CIPC, TOR1AIP1, PTCD3, GET1, ENDOU, AAK1, SAFB2, YIF1B, CDC45, NEFM, NCAPH2, CDC37L1, IRF1, RASSF5, STK17A, MEOX1, CLN5, NRDE2, EID2B, BPIFB2,
SAC3D1, SYN1, MIRLET7BHG, RPS27, CCND3, MIR4488, TMEM33, PRUNE1, NCLN, DHRS1, RAB33B, LMAN2, PUS1, VAPA, ECI1, FAHD1, HIVEP1, COXFA4L2, PSTK, RPL7A, MAPRE1, MKLN1, RAPGEF6, GTPBP10, RAB5A,
KRR1, POLR3B, RFXANK, AURKA, RAC1, ZNF613, ZNF586, DDIT3, PSMD1, GPBP1L1, BANP, LRP11, NTRK2, CLOCK, LAS1L, LAMTOR3, TWF1, RAB3IP, PALM3, KCNJ5, POLR2D, POLG2, TBC1D19, ORC5, COMMD2,
EMC10, ZMYM5, NFX1, CCDC77, ZFP28, SEC11C, MTERF4, HNRNPDL, DHX9, RASSF3, CNNM3, GPR3, CTNNB1, LOC339874, SPCS1, ZNF700, TRIM55, AHCYL1, HNRNPA2B1, FBXO9, NSA2, RPGR, CWC27, UBR2, FAM78A,
MIR4646, TSFM, PSMG1, ZNF24, ATXN1, LAMB2, CCDC7, RNF167, VPS25, TSGA10, PSKH1, NRIP3, N4BP3, COX5A, TMSB4X, PIEZO2, CRACR2A, VPS37B, PAFAH2, CCDC61, SLC1A5, FEM1B, APPL2, DCAF15, NAA20,
NUCKS1, FKBP15, HNRNPK, PTGES3L, CPOX, MAGOH, DMAC1, MAN2B1, ARCN1, TMEM164, ZPBP2, BAP1, RNPS1, C17orf58, CORO1C, PIP4K2A, VPS39, FAM110A, MAGEF1, PRR21, OST4, OTUD7B, SWT1, NPAS4, EPHA2,
CHLSN, RBM19, JMJD6, PSMC3, STX8, NFKBIL1, KDM4D, LOC100288974, SLC2A4RG, DHX34, LYPLAL1, DEPDC5, CRBN, SRRM2, SNORD12B, NUP37, MRPL1, NUDT9, ACAP3, ZNF12, CDKL4, COG2, CBFA2T2, MKRN1, RTL8C,
CDK6, ENDOG, MTAP, FGD6, FBXL18, SPTLC1, PPP6R2, STMN1, NCSTN, DDIAS, PRRC2A, KLC1, ALDOC, ZNF530, TUT1, TIGD5, TFB2M, LOC100129518
